Relations of Homo sapiens TMEM50B in curated interaction databases, through Pathway Commons

TMEM50B interacts with AMIGO1 (IntAct/BioGRID) [PMID 32296183]; BCAR1 (BioGRID) [PMID 33001583]; BCL2L1 (IntAct/BioGRID) [PMID 32296183]; CLRN1 (IntAct/BioGRID) [PMID 32296183]; CREB3L1 (IntAct/BioGRID) [PMID 32296183]; CTNNB1 (BIND) [PMID 15304487]; DENND4A (BIND) [PMID 14980218]; E2F4 (BIND) [PMID 15525513, 15782160]; EDA (IntAct/BioGRID) [PMID 32296183]; ESR1 (BIND) [PMID 15304487, 15345050, 16009131]; ESR2 (BioGRID) [PMID 29509190]; FAM209A (IntAct/BioGRID) [PMID 32296183]; FOXA1 (BIND) [PMID 16009131]; FXYD3 (IntAct/BioGRID) [PMID 32296183]; GPR152 (IntAct/BioGRID) [PMID 32296183]; GPX8 (IntAct/BioGRID) [PMID 32296183]; H3-4 (BIND) [PMID 15680324]; H4C1 (BIND) [PMID 15345777]; H4C11 (BIND) [PMID 15345777]; H4C12 (BIND) [PMID 15345777]; H4C13 (BIND) [PMID 15345777]; H4C14 (BIND) [PMID 15345777]; H4C15 (BIND) [PMID 15345777]; H4C16 (BIND) [PMID 15345777]; H4C2 (BIND) [PMID 15345777].
TMEM50B interacts with H4C3 (BIND) [PMID 15345777]; H4C4 (BIND) [PMID 15345777]; H4C5 (BIND) [PMID 15345777]; H4C6 (BIND) [PMID 15345777]; H4C8 (BIND) [PMID 15345777]; H4C9 (BIND) [PMID 15345777]; HEATR6 (BIND) [PMID 16009131]; HLA-DPA1 (BioGRID) [PMID 32296183]; LEPROT (IntAct) [PMID 32296183]; LEPROTL1 (IntAct/BioGRID) [PMID 32296183]; LHFPL5 (IntAct/BioGRID) [PMID 32296183]; MED1 (BIND) [PMID 15989967]; MED11 (BIND) [PMID 15989967]; MED19 (BIND) [PMID 15989967]; MED21 (BIND) [PMID 15989967]; MED25 (BIND) [PMID 15989967]; NCR1 (IntAct/BioGRID) [PMID 32296183]; PADI4 (BIND) [PMID 15345777]; POLR2A (BIND) [PMID 15899964, 16009131]; RBL2 (BIND) [PMID 15525513]; SCN3B (IntAct/BioGRID) [PMID 32296183]; SLC10A6 (IntAct/BioGRID) [PMID 32296183]; SLC16A13 (IntAct/BioGRID) [PMID 32296183]; SLC35C2 (IntAct/BioGRID) [PMID 32296183]; SP1 (BIND) [PMID 14980218].
TMEM50B interacts with TAF1 (BIND) [PMID 15899964]; TMEM14B (IntAct/BioGRID) [PMID 32296183]; TMEM52B (IntAct/BioGRID) [PMID 32296183]; TMEM88 (IntAct/BioGRID) [PMID 32296183]; TMX2 (IntAct/BioGRID) [PMID 32296183]; TP53 (BIND) [PMID 14980218]; TRIM25 (BioGRID) [PMID 29117863].